Gene list: ZBTB11
Species: Homo sapiens
Database: Harmonizome dataset Pathway Commons Protein-Protein Interactions
Description: zinc finger and BTB domain containing 11.  (NCBI Entrez Gene Database, 27107)
Link: http://www.ncbi.nlm.nih.gov/gene/27107
Set type: interacting protein
Association: protein-protein associations from low-throughput or high-throughput protein-protein interaction data
Measurement: association by data aggregation

Genes (7):
- PPP1CA (protein phosphatase 1 catalytic subunit alpha)
- SIRT7 (sirtuin 7)
- UBC (ubiquitin C)
- SMAD7 (SMAD family member 7)
- CHEK1 (checkpoint kinase 1)
- HNF4A (hepatocyte nuclear factor 4 alpha)
- LIN28A (lin-28 RNA binding posttranscriptional regulator A)
